# RNF187

Organism: Homo sapiens
Source: miEAA, NPInter mature

microRNAs (45):
hsa-miR-19b-1-5p hsa-miR-143-3p hsa-miR-4297 hsa-miR-519e-3p hsa-miR-628-3p hsa-miR-27b-3p hsa-miR-370-3p hsa-miR-125b-5p hsa-miR-194-3p hsa-miR-3136-5p hsa-miR-766-3p hsa-miR-127-3p hsa-miR-5195-3p hsa-miR-4268 hsa-miR-544b hsa-miR-502-3p hsa-miR-433-3p hsa-miR-1205 hsa-miR-509-3-5p hsa-miR-18a-3p hsa-miR-423-5p hsa-miR-1976 hsa-miR-103a-2-5p hsa-miR-4267 hsa-miR-93-3p
hsa-miR-4735-5p hsa-miR-125a-3p hsa-miR-1915-3p hsa-miR-711 hsa-miR-33b-3p hsa-miR-3199 hsa-miR-6088 hsa-miR-181b-3p hsa-miR-18b-3p hsa-miR-4644 hsa-miR-3184-3p hsa-miR-145-3p hsa-miR-4770 hsa-miR-4281 hsa-miR-4319 hsa-miR-205-5p hsa-miR-515-3p hsa-miR-18b-5p hsa-miR-1184 hsa-miR-342-3p
